Organism: Mus musculus
Source: miEAA, miRWalk GO mature

microRNAs (23):
mmu-miR-223-3p, mmu-miR-30a-5p, mmu-miR-26a-5p, mmu-miR-324-3p, mmu-miR-9-5p, mmu-miR-34b-5p, mmu-miR-149-5p, mmu-miR-362-5p, mmu-miR-495-3p, mmu-miR-381-3p, mmu-miR-30d-5p, mmu-miR-425-5p, mmu-miR-181a-5p, mmu-miR-340-5p, mmu-miR-24-3p, mmu-miR-7b-5p, mmu-miR-124-3p, mmu-miR-541-5p, mmu-let-7d-5p, mmu-miR-206-3p, mmu-miR-15a-5p, mmu-miR-758-3p, mmu-let-7b-5p

microRNA set: GO0014047 glutamate secretion
